Organism: Mus musculus
Source: Alliance of Genome Resources disease annotations
Evidence codes: IEA electronic annotation; TAS traceable author statement

Associated genes (1):
- Dtnbp1 (dystrobrevin binding protein 1): implicated, TAS (Dtnbp1<sdy>) PMID:1936982; TAS (Dtnbp1<sdy>) PMID:12923531 | implicated via orthology, IEA based on DTNBP1 (Hsa)

Disease: Hermansky-Pudlak syndrome 7
A Hermansky-Pudlak syndrome that has material basis in homozygous mutation in the DTNBP1 gene on chromosome 6p22.3.
Identifier: DOID:0060545
Synonyms: DTNBP1-RELATED CONDITION; HPS7
Parent terms: is a Hermansky-Pudlak syndrome
